microRNA set: Tenm2
Species: Mus musculus
Database: miEAA, miRTarBase mature

microRNAs (6):
- mmu-let-7b-5p
- mmu-miR-297a-5p
- mmu-miR-362-5p
- mmu-miR-451a
- mmu-miR-5101
- mmu-miR-686
